# ATPases Ca2+ transporting (ATP2)

Organism: Homo sapiens
Source: HGNC gene groups

Members (9):
ATP2B4, ATP2B2, ATP2B1, ATP2B3, ATP2A1, ATP2C2, ATP2A2, ATP2A3, ATP2C1

Identifier: HGNC group 1209
Parent terms: subgroup of P-type ATPases
